# bitter taste receptor activity

Organism: Xenopus tropicalis
Source: Gene Ontology annotations
Aspect: molecular function
Evidence codes: IBA biological aspect of ancestor; IEA electronic annotation

Combining with soluble bitter compounds to initiate a change in cell activity. These receptors are responsible for the sense of bitter taste.

Genes annotated directly (3):
- LOC116411045: enables, IBA
- t2r7 (bitter taste receptor 7): enables, IBA
- tas2r43 (taste receptor type 2 member 1-like): enables, IEA

Genes annotated directly: enables, IEA; IBA (53):
- LOC100486257 (taste receptor type 2 member 10)
- LOC100492238 (taste receptor type 2 member 4-like)
- LOC100492564 (taste receptor type 2 member 43)
- LOC100494404 (taste receptor type 2 member 8)
- LOC100494566 (taste receptor type 2 member 40-like)
- LOC100494870 (taste receptor type 2 member 119-like)
- LOC100495033 (taste receptor type 2 member 40)
- LOC101731190 (taste receptor type 2 member 40)
- LOC101731479 (taste receptor type 2 member 40)
- LOC108648843 (taste receptor type 2 member 40)
- LOC116407540 (taste receptor type 2 member 41-like)
- t2r10 (bitter taste receptor 10)
- t2r13 (bitter taste receptor 13)
- t2r14 (bitter taste receptor 14)
- t2r15 (bitter taste receptor 15)
- t2r17 (bitter taste receptor 17)
- t2r19 (bitter taste receptor 19)
- t2r2 (bitter taste receptor 2)
- t2r20 (bitter taste receptor 20)
- t2r21 (bitter taste receptor 21)
- t2r22 (bitter taste receptor 22)
- t2r23 (bitter taste receptor 23)
- t2r24 (bitter taste receptor 24)
- t2r25 (bitter taste receptor 25)
- t2r26 (bitter taste receptor 26)
- t2r3 (bitter taste receptor 3)
- t2r30 (bitter taste receptor 30)
- t2r34 (bitter taste receptor 34)
- t2r35 (bitter taste receptor 35)
- t2r36 (bitter taste receptor 36)
- t2r37 (bitter taste receptor 37)
- t2r38 (bitter taste receptor 38)
- t2r4 (bitter taste receptor 4)
- t2r41 (bitter taste receptor 41)
- t2r42 (bitter taste receptor 42)
- t2r43 (bitter taste receptor 43)
- t2r46 (bitter taste receptor 46)
- t2r47 (bitter taste receptor 47)
- t2r48 (bitter taste receptor 48)
- t2r49 (bitter taste receptor 49)
- t2r5 (bitter taste receptor 5)
- t2r50 (bitter taste receptor 50)
- t2r52 (bitter taste receptor 52)
- t2r53 (bitter taste receptor 53)
- t2r6 (bitter taste receptor 6)
- t2r8 (bitter taste receptor 8)
- t2r9 (bitter taste receptor 9)
- tas2r13 (taste 2 receptor member 13)
- tas2r39 (taste 2 receptor member 39)
- tas2r4 (taste 2 receptor member 4)
- tas2r45 (bitter taste receptor 45)
- tas2r7 (taste 2 receptor member 7)
- tas2r8 (taste 2 receptor member 8)

Identifier: GO:0033038
Parent terms: is a taste receptor activity
